# CMP kinase activity

Organism: Sus scrofa
Source: Gene Ontology annotations
Aspect: molecular function
Evidence codes: IEA electronic annotation

Catalysis of the reaction: ATP + CMP = ADP + CDP.

Genes annotated directly (1):
- CMPK1 (cytidine/uridine monophosphate kinase 1): enables, IEA

Identifier: GO:0036430
Parent terms: is a nucleoside monophosphate kinase activity
